Organism: Gallus gallus
Source: Gene Ontology annotations
Aspect: biological process
Evidence codes: IEA electronic annotation

Genes annotated directly (1):
- AQP8 (aquaporin 8): involved in, IEA

Further genes annotated to more specific terms (1):
- RHAG (Rh associated glycoprotein)

GO term: methylammonium transport
The directed movement of methylammonium into, out of or within a cell, or between cells, by means of some agent such as a transporter or pore.
Identifier: GO:0015843
Parent terms: is a amine transport; is a one-carbon compound transport
Child terms with annotated genes: methylammonium transmembrane transport (2)
